Set: cd46
Organism: Homo sapiens
Source: Harmonizome dataset GeneRIF Biological Term Annotations
Set type: biological term
Association: gene-biological term associations from literature-supported statements describing functions of genes
Measurement: association by literature curation
CD46 molecule, complement regulatory protein. The protein encoded by this gene is a type I membrane protein and is a regulatory part of the complement system. The encoded protein has cofactor activity for inactivation of complement components C3b and C4b by serum factor I, which protects the host cell from damage by complement. In addition, the encoded protein can act as a receptor for the Edmonston strain of measles virus, human herpesvirus-6, and type IV pili of pathogenic Neisseria. Finally, the protein encoded by this gene may be involved in the fusion of the spermatozoa with the oocyte during fertilization. Mutations at this locus have been associated with susceptibility to hemolytic uremic syndrome. Alternatively spliced transcript variants encoding different isoforms have been described. [provided by RefSeq, Jun 2010] (NCBI Entrez Gene Database, 4179)

Genes (27):
F3 JAG1 CFHR4 CD46 CFI SFTPD CFHR3 CR1 C3AR1 CD55 CD209 CD59 SLAMF1 CFHR1 ERG28 MAPK3 CFH IL1R1 MAPK1 PTPN6 C3 ADAM10 NECTIN4 CD9 ITGB6
LAMTOR5 NFKB1
